Organism: Homo sapiens
Source: Harmonizome dataset PFOCR Pathway Figure Associations 2024
Set type: pathway
Association: protein-pathway associations extracted from figures in published literature
Measurement: association by literature curation

Genes (13):
- FURIN (furin, paired basic amino acid cleaving enzyme)
- LEF1 (lymphoid enhancer binding factor 1)
- MADCAM1 (mucosal vascular addressin cell adhesion molecule 1)
- LTB (lymphotoxin beta)
- RELA (RELA proto-oncogene, NF-kB subunit)
- TAB2 (TGF-beta activated kinase 1 (MAP3K7) binding protein 2)
- EDARADD (EDAR associated via death domain)
- EDA (ectodysplasin A)
- SHH (sonic hedgehog signaling molecule)
- DKK1 (dickkopf Wnt signaling pathway inhibitor 1)
- EDAR (ectodysplasin A receptor)
- TRAF6 (TNF receptor associated factor 6)
- DKK4 (dickkopf Wnt signaling pathway inhibitor 4)

Gene list: PMC2860309__F1
EDA signaling (Pathway Figure Optical Character Recognition, )
Study: PMC2860309
Link: https://pfocr.wikipathways.org/figures/PMC2860309__F1.html
